# Cucurbitacins

Organism: Homo sapiens
Source: DSigDB
Evidence: text mining of abstracts

Genes named with it (1):
- STAT3 (signal transducer and activator of transcription 3): PMID 22561419, 20209387, 20347305, 21928090, 24316209, 23368732
